Organism: Homo sapiens
Source: DSigDB
Evidence: PubChem bioassay activity

Targets (4):
- TNFRSF10B (TNF receptor superfamily member 10b)
- IDH1 (isocitrate dehydrogenase (NADP(+)) 1): Potency 7.3078 uM
- SMARCA2 (SWI/SNF related BAF chromatin remodeling complex subunit ATPase 2)
- KCNH2 (potassium voltage-gated channel subfamily H member 2)

Compound: 6-Benzylthioinosine
